# PMC10260721-43657 2023 100 MOESM11 ESM.xlsx-MR For UKB Diseases FDR 0 05-Gene NR3C2

Organism: Homo sapiens
Source: Enrichr library Rummagene transcription factors
Set type: gene sets mined from supplementary tables of open-access papers
Resource: https://rummagene.com/

Genes (32):
- C4A (complement C4A (Chido/Rodgers blood group))
- C4B (complement C4B (Chido/Rodgers blood group))
- C4B_2 (complement component 4B (Chido/Rodgers blood group), copy 2)
- CATSPER2 (cation channel sperm associated 2)
- CMTM1 (CKLF like MARVEL transmembrane domain containing 1)
- CNIH4 (cornichon family member 4)
- CREBBP (CREB binding lysine acetyltransferase)
- CRHR1 (corticotropin releasing hormone receptor 1)
- CX3CR1 (C-X3-C motif chemokine receptor 1)
- CYP21A1P (cytochrome P450 family 21 subfamily A member 1, pseudogene)
- CYP21A2 (cytochrome P450 family 21 subfamily A member 2)
- DEF8 (differentially expressed in FDCP 8 homolog)
- DYNC2LI1 (dynein cytoplasmic 2 light intermediate chain 1)
- ECE1 (endothelin converting enzyme 1)
- EPHX1 (epoxide hydrolase 1)
- GUCY1B1 (guanylate cyclase 1 soluble subunit beta 1)
- KANSL1 (KAT8 regulatory NSL complex subunit 1)
- LINC02210-CRHR1 (LINC02210-CRHR1 readthrough)
- LST1 (leukocyte specific transcript 1)
- MICA (MHC class I polypeptide-related sequence A)
- MICB (MHC class I polypeptide-related sequence B)
- MOG (myelin oligodendrocyte glycoprotein)
- MSTO1 (misato mitochondrial distribution and morphology regulator 1)
- RFC1 (replication factor C subunit 1)
- RPP21 (ribonuclease P subunit p21)
- SPATA33 (spermatogenesis associated 33)
- SPG7 (SPG7 matrix AAA peptidase subunit, paraplegin)
- SRGAP3 (SLIT-ROBO Rho GTPase activating protein 3)
- TNXA (tenascin XA (pseudogene))
- TNXB (tenascin XB)
- TXNDC2 (thioredoxin domain containing 2)
- WEE1 (WEE1 G2 checkpoint kinase)

Study: PMC10260721
